GO term: acetylcholinesterase activity
Species: Mus musculus
Database: Gene Ontology annotations
Description: Catalysis of the reaction: acetylcholine + H2O = choline + acetate.
Identifier: GO:0003990
Parent terms: is a cholinesterase activity
Aspect: molecular function
Evidence codes: IBA biological aspect of ancestor; IDA direct assay; IEA electronic annotation; ISO sequence orthology

Genes annotated directly (2):
- Ache (acetylcholinesterase): enables, IDA PMID:16434405; IDA PMID:7512968; IEA; IBA; 1 more
- Bche (butyrylcholinesterase): enables, IDA PMID:17212694; IBA; IEA
